LINC02511
Homo sapiens, Enrichr library lncHUB lncRNA Co-Expression

Set type: genes whose expression correlates most with the named gene across public RNA-seq samples
Resource: https://amp.pharm.mssm.edu/lnchub/

Genes (100):
RNLS, CLCN5, SLC35F6, SLC22A6, SPX, GNG11, BBS12, CRTAP, DAB2, MAP3K7CL, SEPHS2, SMIM32, BBOX1, VCAM1, CLDN2, GLB1L, SLCO4C1, GUCY1B1, BICC1, BIVM, GLIS2, ALDH1A1, HAVCR1, RAB3IL1, XKR3,
MDFIC2, ADAM7, SLC22A12, RGS14, SLC25A30, GAS2L3, POGLUT2, GNPDA1, SLC3A1, ARSB, SLC7A7, SLC22A2, FCAMR, TMEM171, PKD2, TINAG, TMED6, UGT1A6, SLC47A2, NR1H4, GPC6, GAL3ST1, AXL, LGMN, CCDC198,
SLC22A11, HAVCR2, HOGA1, SLC17A1, TRABD2B, QPRT, SLITRK4, HSD3B7, CDR2, SLC10A2, RAB42, GLRX, CYREN, SNX10, LHCGR, UGT3A1, SLC15A4, SLC22A5, CMBL, AGBL3, BHMT2, SNX29, ZC3HC1, TMEM140, TCN2,
TTLL6, IKBIP, SLC66A1LP, SULT1C4, RHOBTB1, BCO1, FMO1, TMEM176A, SLC17A3, GDA, TSPAN12, LACTB2, GLIS1, DDO, GSG1L2, RBP5, SLC16A4, MAP7D3, MSC, FBXO17, ARHGAP24, GBE1, GALNT14, CD70, BLOC1S5
